Organism: Homo sapiens
Source: Probes & Drugs

Targets (4):
- LIMK1 (LIM domain kinase 1): inhibitor; biochemical pActivity 9.3
- ROCK2 (Rho associated coiled-coil containing protein kinase 2): biochemical pActivity 5.57
- LIMK2 (LIM domain kinase 2): inhibitor; biochemical pActivity 9.05; cellular pActivity 9.05
- ROCK1 (Rho associated coiled-coil containing protein kinase 1): biochemical pActivity 6.58

Compound: LIMK-IN-1
